Organism: Homo sapiens
Source: miEAA, GO Annotations indirect mature

microRNAs (209):
hsa-miR-302c-3p, hsa-miR-605-5p, hsa-miR-421, hsa-miR-6755-3p, hsa-miR-3674, hsa-miR-4257, hsa-miR-889-3p, hsa-miR-499b-3p, hsa-miR-548w, hsa-miR-31-5p, hsa-miR-101-3p, hsa-miR-500a-5p, hsa-miR-676-3p, hsa-miR-378a-3p, hsa-let-7b-5p, hsa-miR-4732-5p, hsa-miR-567, hsa-miR-3919, hsa-miR-520f-3p, hsa-miR-548s, hsa-miR-548i, hsa-miR-548ay-5p, hsa-miR-520b-3p, hsa-miR-34c-5p, hsa-miR-7153-5p,
hsa-miR-548am-5p, hsa-miR-520a-3p, hsa-miR-3926, hsa-miR-4510, hsa-miR-4476, hsa-miR-224-5p, hsa-miR-4281, hsa-miR-3133, hsa-miR-3925-5p, hsa-miR-30e-5p, hsa-miR-520d-3p, hsa-miR-141-5p, hsa-miR-4724-5p, hsa-miR-8054, hsa-miR-216a-3p, hsa-miR-302d-3p, hsa-miR-193b-3p, hsa-miR-374a-3p, hsa-miR-7-2-3p, hsa-miR-4677-3p, hsa-miR-6873-5p, hsa-miR-548ad-5p, hsa-miR-497-3p, hsa-miR-548au-5p, hsa-miR-146b-5p,
hsa-miR-548y, hsa-miR-6129, hsa-miR-5688, hsa-miR-873-5p, hsa-miR-219a-2-3p, hsa-miR-127-5p, hsa-miR-16-5p, hsa-miR-1180-5p, hsa-miR-185-5p, hsa-miR-6867-5p, hsa-miR-3916, hsa-miR-93-5p, hsa-miR-1323, hsa-miR-222-3p, hsa-miR-3681-3p, hsa-miR-6130, hsa-miR-766-5p, hsa-miR-3914, hsa-miR-128-3p, hsa-miR-218-5p, hsa-miR-7106-5p, hsa-miR-6847-5p, hsa-miR-548ap-5p, hsa-miR-3943, hsa-miR-17-5p,
hsa-miR-615-3p, hsa-miR-550a-3p, hsa-miR-375-3p, hsa-miR-147a, hsa-miR-2355-3p, hsa-miR-32-5p, hsa-miR-148b-3p, hsa-miR-548bb-5p, hsa-miR-1278, hsa-miR-6718-5p, hsa-miR-548k, hsa-miR-302e, hsa-miR-1226-3p, hsa-miR-559, hsa-miR-7-5p, hsa-miR-4703-3p, hsa-miR-425-5p, hsa-miR-495-3p, hsa-miR-302a-3p, hsa-miR-6127, hsa-miR-548h-5p, hsa-miR-548l, hsa-miR-297, hsa-miR-130b-5p, hsa-miR-4753-3p,
hsa-miR-6133, hsa-miR-3125, hsa-miR-484, hsa-miR-525-5p, hsa-miR-106a-5p, hsa-miR-324-3p, hsa-miR-190a-3p, hsa-miR-124-3p, hsa-miR-140-3p, hsa-miR-877-3p, hsa-miR-548ar-5p, hsa-miR-30c-5p, hsa-miR-6746-5p, hsa-miR-1914-5p, hsa-miR-20a-5p, hsa-miR-373-3p, hsa-miR-1321, hsa-miR-656-3p, hsa-miR-6826-3p, hsa-miR-4666b, hsa-miR-5010-3p, hsa-miR-7114-3p, hsa-miR-148a-3p, hsa-miR-6832-5p, hsa-miR-520e-3p,
hsa-miR-1244, hsa-miR-3924, hsa-miR-526b-3p, hsa-miR-4739, hsa-miR-3202, hsa-miR-96-5p, hsa-miR-20b-5p, hsa-miR-511-3p, hsa-miR-6876-5p, hsa-miR-362-5p, hsa-miR-139-5p, hsa-miR-6798-3p, hsa-miR-586, hsa-miR-3180-5p, hsa-miR-675-3p, hsa-miR-548ab, hsa-let-7a-5p, hsa-miR-600, hsa-miR-520c-3p, hsa-miR-4786-5p, hsa-miR-106b-5p, hsa-miR-203b-5p, hsa-miR-582-5p, hsa-miR-25-3p, hsa-miR-6844,
hsa-miR-501-5p, hsa-miR-548d-5p, hsa-miR-3127-3p, hsa-miR-548a-5p, hsa-miR-371a-5p, hsa-miR-92b-3p, hsa-miR-21-5p, hsa-miR-520a-5p, hsa-miR-760, hsa-miR-186-5p, hsa-miR-5011-5p, hsa-miR-500b-5p, hsa-miR-6818-5p, hsa-miR-548c-5p, hsa-miR-320a-3p, hsa-miR-23b-3p, hsa-miR-548t-5p, hsa-miR-548as-5p, hsa-miR-23a-3p, hsa-let-7e-5p, hsa-miR-499a-3p, hsa-miR-519d-3p, hsa-miR-6859-5p, hsa-miR-548az-5p, hsa-miR-183-5p,
hsa-miR-4679, hsa-miR-548aq-5p, hsa-miR-636, hsa-miR-200c-5p, hsa-miR-548av-5p, hsa-miR-1-3p, hsa-miR-361-5p, hsa-miR-152-3p, hsa-miR-1277-5p, hsa-miR-548o-5p, hsa-miR-6849-3p, hsa-miR-499b-5p, hsa-miR-548j-5p, hsa-miR-6756-3p, hsa-miR-372-3p, hsa-miR-204-5p, hsa-miR-2115-3p, hsa-miR-3190-5p, hsa-miR-5590-5p, hsa-miR-7-1-3p, hsa-miR-6856-5p, hsa-miR-155-5p, hsa-miR-133a-3p, hsa-miR-548ak, hsa-miR-4311,
hsa-miR-6758-5p, hsa-miR-302b-3p, hsa-miR-146a-5p, hsa-miR-548b-5p, hsa-miR-92a-3p, hsa-miR-223-5p, hsa-miR-548ae-5p, hsa-miR-10a-5p, hsa-miR-4756-5p

microRNA set: myelin sheath (GO:0043209)
